regulation of mRNA stability involved in cellular response to UV
Macaca mulatta, Gene Ontology annotations

Any regulation of mRNA stability that is involved in cellular response to UV.

Identifier: GO:1902629
Synonyms: regulation of mRNA stability involved in cellular response to ultraviolet light stimulus; regulation of mRNA stability involved in cellular response to ultraviolet radiation stimulus; regulation of mRNA stability involved in cellular response to UV light stimulus; regulation of mRNA stability involved in cellular response to UV radiation stimulus
Parent terms: is a regulation of mRNA stability; part of cellular response to UV
Aspect: biological process
Evidence codes: IEA electronic annotation

Genes annotated directly (1):
- NPM1 (nucleophosmin 1): involved in, IEA
